Organism: Homo sapiens
Source: MSigDB 2026.2.Hs, Human Phenotype Ontology

Members (6):
- IL2RG (interleukin 2 receptor subunit gamma)
- CFI (complement factor I)
- IKBKG (inhibitor of nuclear factor kappa B kinase regulatory subunit gamma)
- C1QC (complement C1q C chain)
- MYD88 (MYD88 innate immune signal transduction adaptor)
- WAS (WASP actin nucleation promoting factor)

Gene list: HP_RECURRENT_MENINGITIS
Recurrent meningitis. An increased susceptibility to meningitis as manifested by a medical history of recurrent episodes of meningitis. [https://orcid.org/0000-0002-0736-9199]
Exact source: HP:0006946
